Organism: Homo sapiens
Source: Enrichr library COMPARTMENTS Curated 2025
Set type: proteins located in a subcellular compartment
Resource: https://compartments.jensenlab.org/Search

Genes (9):
SGMS1 YIPF1 GCC1 HID1 YIPF2 ST3GAL1 YIPF6 TMEM59 B4GALT1

Set: GOLGI TRANS CISTERNA
